Organism: Drosophila melanogaster
Source: Gene Ontology annotations
Aspect: molecular function
Further genes annotated only to more specific terms: 338
Evidence codes: IBA biological aspect of ancestor; IDA direct assay; IEA electronic annotation; IMP mutant phenotype; NAS non-traceable author statement

Genes annotated directly (3):
- oys (oysgedart): enables, IBA
- rasp (rasp): enables, IMP PMID:11486055; IMP PMID:11509241; NAS PMID:11861468
- Taz (Tafazzin): enables, IDA PMID:19416660; IEA

Genes annotated directly: enables, IEA (55):
- CROT (Carnitine O-octanoyltransferase)
- CG17198 (uncharacterized protein)
- CG5196 (uncharacterized protein)
- Agpat2 (1-Acylglycerol-3-phosphate O-acyltransferase 2)
- FASN1 (Fatty acid synthase 1)
- GABPI (beta4GalNAcTB pilot)
- CG4676 (uncharacterized protein)
- CG34348 (uncharacterized protein)
- CG5214 (uncharacterized protein)
- Acat2 (Acetyl-CoA acetyltransferase 2)
- Acat1 (Acetyl-CoA acetyltransferase 1)
- CG4956 (uncharacterized protein)
- mino (minotaur)
- CG17597 (uncharacterized protein)
- whd (withered)
- Agpat1 (1-Acylglycerol-3-phosphate O-acyltransferase 1)
- CG15450 (uncharacterized protein)
- Gnpat (Glyceronephosphate O-acyltransferase)
- app (approximated)
- CG5122 (uncharacterized protein)
- CG17196 (uncharacterized protein)
- Dnz1 (DNZDHHC/NEW1 zinc finger protein 11)
- Agpat4 (1-Acylglycerol-3-phosphate O-acyltransferase 4)
- CG17195 (uncharacterized protein)
- FASN3 (Fatty acid synthase 3)
- CPT2 (Carnitine palmitoyltransferase 2)
- CG4483 (uncharacterized protein)
- FASN2 (Fatty acid synthase 2)
- CG17197 (uncharacterized protein)
- CRAT (Carnitine O-Acetyl-Transferase)
- Hmgs (HMG Coenzyme A synthase)
- Mtpbeta (Mitochondrial trifunctional protein beta subunit)
- CG8314 (uncharacterized protein)
- PIG-Wa (Phosphatidylinositol glycan anchor biosynthesis class W a)
- CG10344 (uncharacterized protein)
- CG5880 (uncharacterized protein)
- CG5265 (uncharacterized protein)
- CG18810 (uncharacterized protein)
- yip2 (yippee interacting protein 2)
- CG13029 (uncharacterized protein)
- Patsas (patsas)
- ChAT (Choline acetyltransferase)
- Dbct (Dihydrolipoamide branched chain transacylase E2)
- Hip14 (Huntingtin-interacting protein 14)
- LPCAT
- Su(var)2-10 (Suppressor of variegation 2-10)
- PIG-Wb (Phosphatidylinositol glycan anchor biosynthesis class W b)
- CG17287 (uncharacterized protein)
- CG1407 (uncharacterized protein)
- muc (midline uncoordinated)
- Gpat4
- ScpX (Sterol carrier protein X-related thiolase)
- CG9147 (uncharacterized protein)
- Agpat3 (1-Acylglycerol-3-phosphate O-acyltransferase 3)
- CG12170 (uncharacterized protein)

GO term: acyltransferase activity
Catalysis of the transfer of an acyl group from one compound (donor) to another (acceptor).
Identifier: GO:0016746
Synonyms: transferase activity, transferring acyl groups
Parent terms: is a transferase activity
Child terms with annotated genes: acyltransferase activity, transferring groups other than amino-acyl groups (179); aminoacyltransferase activity (212); acyltransferase activity, acyl groups converted into alkyl on transfer (4); amino acid acyltransferase activity (8)
